# decreased activation-induced cell death of t cells

Organism: Mus musculus (genes given as human orthologs)
Source: Harmonizome dataset MPO Gene-Phenotype Associations
Set type: phenotype
Association: gene-phenotype associations from phenotyping studies of knockout mice
Measurement: association by various assays depending on phenotype

decreased frequency of the type of T cell apoptosis that occurs towards the end of the expansion phase following the initial activation of mature T cells by antigen and is triggered by T cell receptor stimulation and signals transmitted via various surface-expressed members of the TNF receptor family such as Fas ligand, Fas, and TNF and the p55 and p75 TNF receptors (Mammalian Phenotype Ontology, MP_0010677)

Genes (2):
CD44 HAVCR2

Link: http://www.informatics.jax.org/searches/Phat.cgi?id=MP:0010677
